syndromic microphthalmia 2
Rattus norvegicus, Alliance of Genome Resources disease annotations

A syndromic microphthalmia characterized by ocular defects including microphthalmia, microcornea, and congentital cataract; facial dysmorphism including septate nasal cartilage with high nasal bridge; congenital heart defects, most commonly a septal defect; and dental anomalies, most commonly persistent primary teeth and radiculomegaly that has material basis in mutation in the BCL6 corepressor gene on chromosome Xp11.

Identifier: DOID:0111809
Synonyms: ANOP2; cataract-microphthalmia-radiculomegaly-cardiac septal defect syndrome; cataracts, microphthalmia, radiculomegaly and septal heart defects; MAA2; Marashi Gorlin syndrome; MCOPS2
Parent terms: is a X-linked dominant disease; is a syndromic microphthalmia; is a heart septal defect; is a cataract
Evidence codes: IEA electronic annotation

Associated genes (1):
- Bcor (BCL6 co-repressor): implicated via orthology, IEA based on BCOR (Hsa), Bcor (Mmu)
